Organism: Mus musculus
Source: miEAA, NPInter mature

microRNAs (46):
- mmu-miR-101a-3p
- mmu-miR-101b-3p
- mmu-miR-1198-5p
- mmu-miR-1199-5p
- mmu-miR-124-3p
- mmu-miR-126a-5p
- mmu-miR-139-3p
- mmu-miR-141-3p
- mmu-miR-144-3p
- mmu-miR-181a-5p
- mmu-miR-181d-5p
- mmu-miR-183-3p
- mmu-miR-1927
- mmu-miR-1954
- mmu-miR-1970
- mmu-miR-199a-3p
- mmu-miR-199b-3p
- mmu-miR-200a-3p
- mmu-miR-200b-3p
- mmu-miR-200c-3p
- mmu-miR-201-5p
- mmu-miR-216a-5p
- mmu-miR-27a-3p
- mmu-miR-27b-3p
- mmu-miR-298-5p
- mmu-miR-33-3p
- mmu-miR-335-3p
- mmu-miR-376a-3p
- mmu-miR-376b-3p
- mmu-miR-423-3p
- mmu-miR-429-3p
- mmu-miR-467a-3p
- mmu-miR-467b-3p
- mmu-miR-467d-3p
- mmu-miR-467e-3p
- mmu-miR-503-3p
- mmu-miR-5624-3p
- mmu-miR-582-3p
- mmu-miR-598-3p
- mmu-miR-6240
- mmu-miR-6540-5p
- mmu-miR-669m-3p
- mmu-miR-674-3p
- mmu-miR-694
- mmu-miR-7a-1-3p
- mmu-miR-883b-3p

microRNA set: Scd2
